Organism: Homo sapiens
Source: Enrichr library Rummagene transcription factors
Set type: gene sets mined from supplementary tables of open-access papers
Resource: https://rummagene.com/

Genes (69):
ACVR2A, AIM2, AMER1, APC, ARID1A, ARID2, ATM, B2M, BRAF, CASP8, CDC50B, CDH1, CDH10, CDKN1A, CDKN1B, CDKN2A, CIC, CTCF, CTNNB1, EGFR, ELF3, FBXW7, FOXA1, FUBP1, GATA3,
GPS2, HDAC2, HRAS, IDH1, JTB, KDM6A, KEAP1, KMT2C, KRAS, KRTAP5-10, KRTAP5-2, KRTAP5-5, KRTAP5-7, MAP2K4, MAP3K1, NF1, NOTCH1, NRAS, ODF1, PDE1A, PIK3CA, PIK3R1, PPP6C, PTEN, RB1,
RFC4, RNF43, RPL22, RUNX1, SEC63, SMAD4, SOX9, SPRR3, STK11, TBL1XR1, TGFBR2, TPTE, TPTE2, ZNF878, ZNG1A, ZNG1B, ZNG1C, ZNG1E, ZNG1F

Gene set: PMC5630028-supp Gr.220533.117 Supplemental File S9 TCGA Mutation data.xlsx-SMGs In TP53 Wt tumors-Unnamed 1 TP53
Study: PMC5630028
